Negative Regulation of Translation (GO:0017148)
Homo sapiens, Enrichr library GO Biological Process 2026

Set type: genes annotated to a Gene Ontology biological process
Resource: http://www.geneontology.org/

Genes (107):
- DAPK1 (death associated protein kinase 1)
- EIF3E (eukaryotic translation initiation factor 3 subunit E)
- HELZ (helicase with zinc finger)
- RBM4 (RNA binding motif protein 4)
- EIF4G1 (eukaryotic translation initiation factor 4 gamma 1)
- TNRC6B (trinucleotide repeat containing adaptor 6B)
- AGO3 (argonaute RISC catalytic component 3)
- ALKBH3 (alkB homolog 3, alpha-ketoglutarate dependent dioxygenase)
- LSM14A (LSM14A mRNA processing body assembly factor)
- TRIM71 (tripartite motif containing 71)
- RIDA (reactive intermediate imine deaminase A)
- NMNAT2 (nicotinamide nucleotide adenylyltransferase 2)
- EIF2AK3 (eukaryotic translation initiation factor 2 alpha kinase 3)
- CPEB3 (cytoplasmic polyadenylation element binding protein 3)
- TNRC6A (trinucleotide repeat containing adaptor 6A)
- FMR1 (fragile X messenger ribonucleoprotein 1)
- GIGYF2 (GRB10 interacting GYF protein 2)
- NANOS2 (nanos C2HC-type zinc finger 2)
- ANG (angiogenin)
- GRB7 (growth factor receptor bound protein 7)
- GIGYF1 (GRB10 interacting GYF protein 1)
- OTUD6B (OTU deubiquitinase 6B)
- EIF4E (eukaryotic translation initiation factor 4E)
- CNOT1 (CCR4-NOT transcription complex subunit 1)
- EIF4EBP1 (eukaryotic translation initiation factor 4E binding protein 1)
- NANOS1 (nanos C2HC-type zinc finger 1)
- CPEB2 (cytoplasmic polyadenylation element binding protein 2)
- ZNF598 (zinc finger protein 598, E3 ubiquitin ligase)
- ZNF540 (zinc finger protein 540)
- QKI (QKI, KH domain containing RNA binding)
- RACK1 (receptor for activated C kinase 1)
- LIMD1 (LIM domain containing 1)
- PCIF1 (phosphorylated CTD interacting factor 1)
- SYNCRIP (synaptotagmin binding cytoplasmic RNA interacting protein)
- ILF3 (interleukin enhancer binding factor 3)
- CYFIP1 (cytoplasmic FMR1 interacting protein 1)
- DHX36 (DEAH-box helicase 36)
- CAPRIN1 (cell cycle associated protein 1)
- ENC1 (ectodermal-neural cortex 1)
- LIN28A (lin-28 RNA binding posttranscriptional regulator A)
- GAPDH (glyceraldehyde-3-phosphate dehydrogenase)
- GZMB (granzyme B)
- EIF6 (eukaryotic translation initiation factor 6)
- DAPK3 (death associated protein kinase 3)
- TOB1 (transducer of ERBB2, 1)
- DDX3X (DEAD-box helicase 3 X-linked)
- RNF139 (ring finger protein 139)
- PRKCH (protein kinase C eta)
- DAPL1 (death associated protein like 1)
- SHMT1 (serine hydroxymethyltransferase 1)
- LARP1 (La ribonucleoprotein 1, translational regulator)
- TIA1 (TIA1 cytotoxic granule associated RNA binding protein)
- EIF4E2 (eukaryotic translation initiation factor 4E family member 2)
- AJUBA (ajuba LIM protein)
- DAP (death associated protein)
- AGO2 (argonaute RISC catalytic component 2)
- IFRD2 (interferon related developmental regulator 2)
- RBM24 (RNA binding motif protein 24)
- AGO4 (argonaute RISC component 4)
- DHFR (dihydrofolate reductase)
- EIF4A3 (eukaryotic translation initiation factor 4A3)
- TPR (translocated promoter region, nuclear basket protein)
- CNOT10 (CCR4-NOT transcription complex subunit 10)
- PAIP2 (poly(A) binding protein interacting protein 2)
- WT1 (WT1 transcription factor)
- IGF2BP1 (insulin like growth factor 2 mRNA binding protein 1)
- EIF4ENIF1 (eukaryotic translation initiation factor 4E nuclear import factor 1)
- IGF2BP2 (insulin like growth factor 2 mRNA binding protein 2)
- EIF2AK4 (eukaryotic translation initiation factor 2 alpha kinase 4)
- PARP16 (poly(ADP-ribose) polymerase family member 16)
- BTG2 (BTG anti-proliferation factor 2)
- SERBP1 (SERPINE1 mRNA binding protein 1)
- PAIP2B (poly(A) binding protein interacting protein 2B)
- TNRC6C (trinucleotide repeat containing adaptor 6C)
- DDX6 (DEAD-box helicase 6)
- PUS7 (pseudouridine synthase 7)
- PRG3 (proteoglycan 3, pro eosinophil major basic protein 2)
- RPL13A (ribosomal protein L13a)
- IGF2BP3 (insulin like growth factor 2 mRNA binding protein 3)
- EIF2AK2 (eukaryotic translation initiation factor 2 alpha kinase 2)
- C8orf88 (chromosome 8 open reading frame 88)
- IGFBP5 (insulin like growth factor binding protein 5)
- ZAR1L (zygote arrest 1 like)
- AGO1 (argonaute RISC component 1)
- CPEB1 (cytoplasmic polyadenylation element binding protein 1)
- WTIP (WT1 interacting protein)
- EPRS1 (glutamyl-prolyl-tRNA synthetase 1)
- SCRIB (scribble planar cell polarity protein)
- PATL2 (PAT1 homolog 2)
- CNOT9 (CCR4-NOT transcription complex subunit 9)
- EIF4EBP3 (eukaryotic translation initiation factor 4E binding protein 3)
- UNK (unk zinc finger)
- CALR (calreticulin)
- ZAR1 (zygote arrest 1)
- CSNK2A1 (casein kinase 2 alpha 1)
- NUCLEOLIN (nucleolin multifunctional protein)
- NANOS3 (nanos C2HC-type zinc finger 3)
- YBX1 (Y-box binding protein 1)
- MRPL13 (mitochondrial ribosomal protein L13)
- ZFP36 (ZFP36 zinc finger CCCH-type)
- MALSU1 (mitochondrial assembly of ribosomal large subunit 1)
- CPEB4 (cytoplasmic polyadenylation element binding protein 4)
- HABP4 (hyaluronan binding protein 4)
- TYMS (thymidylate synthetase)
- EIF4EBP2 (eukaryotic translation initiation factor 4E binding protein 2)
- EPHA4 (EPH receptor A4)
- RPS3 (ribosomal protein S3)
